# squalene synthase [NAD(P)H] activity

Organism: Sus scrofa
Source: Gene Ontology annotations
Aspect: molecular function
Evidence codes: IBA biological aspect of ancestor; IEA electronic annotation

Catalysis of the reaction: 2 (2E,6E)-farnesyl diphosphate + H+ + NAD(P)H = 2 diphosphate + NAD(P)+ + squalene.

Genes annotated directly (1):
- FDFT1 (farnesyl-diphosphate farnesyltransferase 1): enables, IEA; IBA

Identifier: GO:0051996
Synonyms: presqualene synthase activity; presqualene-diphosphate synthase activity; squalene synthase activity
Parent terms: is a prenyltransferase activity
